Organism: Caenorhabditis elegans
Source: WormEnrichr library GO Biological Process GeneRIF Predicted zscore
Set type: genes predicted for the term from their co-expression with genes already linked to it

Genes (200):
C50E3.5, memi-2, srdf-3, B0001.4, lotr-1, set-17, sqv-5, R05H10.3, mex-6, ucp-4, W06B4.1, hop-1, daf-18, him-3, meg-1, nemp-1, R07B7.2, pup-2, wago-1, hrde-2, cey-2, orc-4, ooc-3, C04B4.2, ubxn-6,
F35C11.5, gyg-2, memi-1, gpd-1, nse-1, fsn-1, gtbp-1, mex-5, cbd-1, xpa-1, cpb-3, meg-4, pbs-4, rpt-5, cyp-31A3, cyk-7, spn-4, zwl-1, samp-1, F55A11.7, puf-7, cyb-2.1, mip-2, T24H10.4, cye-1,
gex-5, K09E3.7, F41G3.6, cutc-1, fbxa-215, gld-3, C48B4.9, txdc-15, metl-1, hpo-40, W08F4.3, gras-1, Y43E12A.3, ima-2, rpn-5, R04D3.3, unc-59, sun-1, R02F2.4, rmh-1, zipt-7.1, rad-51, pos-1, zyg-11, C27C12.3,
T24D1.2, F26F2.7, ccz-1, F07H5.10, cpn-1, ran-3, tdpt-1, B0207.6, wdr-4, apx-1, puf-5, trcs-1, pfn-1, snpc-1.2, F59A3.12, Y50D4C.6, sumv-1, eif-2A, pgap-1, rnp-8, memi-3, chin-1, ent-5, skr-17, puf-11,
mff-2, prom-1, abi-1, gla-3, bath-30, cpg-1, cpar-1, pgm-3, ppm-1.A, meg-2, mina-1, rml-1, tbc-20, oops-1, zipt-11, mre-11, B0261.7, gpd-4, dnj-26, npp-9, daf-41, F18A1.7, fem-2, dgtr-1, swah-1,
puf-6, hxk-1, set-14, deps-1, T24D1.3, H04D03.2, egg-2, pph-4.2, C16C10.1, wee-1.3, atx-3, tbc-2, F26A1.1, inx-22, cgh-1, cdc-25.1, C16C8.12, T01C3.3, lst-4, marc-3, glp-1, oma-2, cpna-3, bath-29, F48A11.4,
egg-3, puf-3, let-99, W05F2.3, usip-1, rcor-1, zif-1, tcab-1, psf-3, idi-1, cyb-2.2, cdc-48.1, gln-5, wdr-5.3, T12G3.6, fbxa-170, W02D9.4, F56C9.3, hrpk-1, xnd-1, T22D1.5, ufd-3, ZC53.1, Y73B6BL.23, air-1,
cey-3, F31B9.3, nmat-2, acs-13, gtf-2H3, tbp-1, rad-54.L, T09F3.2, C27D9.1, C50B6.3, cdc-7, ima-1, pie-1, bath-15, asps-1, uba-1, mex-1, rpt-1, mip-1, nos-1, F02E8.4, F45F2.10, ZK546.2, Y52E8A.2, gldi-5

Gene list: organelle fission (GO:0048285)
